Organism: Homo sapiens
Source: TargetScan Human 7.2
Method: predicted from conserved seed matches in 3' UTRs; 8mer sites are usually the strongest, then 7mer-m8 and 7mer-A1

Predicted targets whose best site is 7mer-a1 (37):
AGFG1, ELAC2, SEMA4D, GUCY1A2, NRG3, LRRTM3, CORO2A, LIN28A, EED, RNF44, NSUN4, AGO1, ZSCAN29, SMAD2, SMG1, PPP2CA, OSBPL9, ACSL3, RAD51D, UBE2J1, ACER2, NFE2L1, SCRT2, RAD23B, TNFSF4,
TNIK, SUMO2, HSPA4L, IGLON5, SP3, VPS53, SEL1L, RBM23, STX6, UBR7, SLC24A2, KIF1B

Predicted targets whose best site is 7mer-m8 (98):
- AAK1 (AP2 associated kinase 1)
- ABCG8 (ATP binding cassette subfamily G member 8)
- ABLIM3 (actin binding LIM protein family member 3)
- ANKRD12 (ankyrin repeat domain 12)
- AP5M1 (adaptor related protein complex 5 subunit mu 1)
- ARPC2 (actin related protein 2/3 complex subunit 2)
- ATP6V1G1 (ATPase H+ transporting V1 subunit G1)
- BCL11B (BCL11 transcription factor B)
- BEND4 (BEN domain containing 4)
- CASP9 (caspase 9)
- CDC73 (cell division cycle 73)
- CDH20 (cadherin 20)
- CNIH1 (cornichon family member 1)
- CPT1A (carnitine palmitoyltransferase 1A)
- CRKL (CRK like proto-oncogene, adaptor protein)
- CTNNBIP1 (catenin beta interacting protein 1)
- CUL4B (cullin 4B)
- DNAJB1 (DnaJ heat shock protein family (Hsp40) member B1)
- DNAJB4 (DnaJ heat shock protein family (Hsp40) member B4)
- EIF4A1 (eukaryotic translation initiation factor 4A1)
- ELOVL6 (ELOVL fatty acid elongase 6)
- EPC2 (enhancer of polycomb 2)
- ESR1 (estrogen receptor 1)
- EVI5 (ecotropic viral integration site 5)
- FAM117B (family with sequence similarity 117 member B)
- FAM221B (family with sequence similarity 221 member B)
- FBXW7 (F-box and WD repeat domain containing 7)
- FNIP1 (folliculin interacting protein 1)
- FYTTD1 (forty-two-three domain containing 1)
- FZD8 (frizzled class receptor 8)
- GATAD2B (GATA zinc finger domain containing 2B)
- GGCX (gamma-glutamyl carboxylase)
- GLIS3 (GLIS family zinc finger 3)
- GUCD1 (guanylyl cyclase domain containing 1)
- H3-3B (H3.3 histone B)
- HIPK2 (homeodomain interacting protein kinase 2)
- HSPA13 (heat shock protein family A (Hsp70) member 13)
- HYCC1 (hyccin PI4KA lipid kinase complex subunit 1)
- IRS4 (insulin receptor substrate 4)
- ISL2 (ISL LIM homeobox 2)
- KLF12 (KLF transcription factor 12)
- KMT2D (lysine methyltransferase 2D)
- LAMA4 (laminin subunit alpha 4)
- LSM12 (LSM12 homolog)
- MAFB (MAF bZIP transcription factor B)
- MAGOHB (mago homolog B, exon junction complex subunit)
- MAP1LC3B (microtubule associated protein 1 light chain 3 beta)
- MAP3K3 (mitogen-activated protein kinase kinase kinase 3)
- MAP3K9 (mitogen-activated protein kinase kinase kinase 9)
- MAPK8IP2 (mitogen-activated protein kinase 8 interacting protein 2)
- MEX3A (mex-3 RNA binding family member A)
- MGAT3 (beta-1,4-mannosyl-glycoprotein 4-beta-N-acetylglucosaminyltransferase)
- MIDEAS (mitotic deacetylase associated SANT domain protein)
- MSX1 (msh homeobox 1)
- MXI1 (MAX interactor 1, dimerization protein)
- NFIC (nuclear factor I C)
- NIPBL (NIPBL cohesin loading factor)
- NKD1 (NKD inhibitor of Wnt signaling pathway 1)
- NTM (neurotrimin)
- NTN1 (netrin 1)
- ODC1 (ornithine decarboxylase 1)
- PCDH11Y (protocadherin 11 Y-linked)
- PCYT1B (phosphate cytidylyltransferase 1B, choline)
- PDE4A (phosphodiesterase 4A)
- PHLDA3 (pleckstrin homology like domain family A member 3)
- PIK3C2B (phosphatidylinositol-4-phosphate 3-kinase catalytic subunit type 2 beta)
- PLXDC2 (plexin domain containing 2)
- PPTC7 (protein phosphatase targeting COQ7)
- RALGPS2 (Ral GEF with PH domain and SH3 binding motif 2)
- RNF170 (ring finger protein 170)
- ROBO2 (roundabout guidance receptor 2)
- RSRC2 (arginine and serine rich coiled-coil 2)
- SELENOT (selenoprotein T)
- SLC43A2 (solute carrier family 43 member 2)
- SLCO3A1 (solute carrier organic anion transporter family member 3A1)
- SLITRK4 (SLIT and NTRK like family member 4)
- SNN (stannin)
- SOX4 (SRY-box transcription factor 4)
- SPRED1 (sprouty related EVH1 domain containing 1)
- SRSF7 (serine and arginine rich splicing factor 7)
- STOX2 (storkhead box 2)
- TASOR (transcription activation suppressor)
- TET1 (tet methylcytosine dioxygenase 1)
- TIGAR (TP53 induced glycolysis regulatory phosphatase)
- TMEM135 (transmembrane protein 135)
- TOMM70 (translocase of outer mitochondrial membrane 70)
- TPPP (tubulin polymerization promoting protein)
- TRIM13 (tripartite motif containing 13)
- TRIP12 (thyroid hormone receptor interactor 12)
- UBE2I (ubiquitin conjugating enzyme E2 I)
- USP47 (ubiquitin specific peptidase 47)
- WDFY2 (WD repeat and FYVE domain containing 2)
- YWHAZ (tyrosine 3-monooxygenase/tryptophan 5-monooxygenase activation protein zeta)
- ZFHX4 (zinc finger homeobox 4)
- ZNF281 (zinc finger protein 281)
- ZNF638 (zinc finger protein 638)
- ZNF654 (zinc finger protein 654)
- ZNF660 (zinc finger protein 660)

Predicted targets whose best site is 8mer (83):
NEMP1, NBEA, CD84, CCNT2, CLVS2, CCDC6, RICTOR, MACC1, IL13RA1, PALM2AKAP2, RIMKLA, TMEM39A, ZBTB20, KMT2C, GATAD1, RAP2C, PDE7A, FOXN2, PHF3, ARL5B, PPL, TMEM50B, ONECUT2, ATXN1L, CD2AP,
ZFP91, MAGI1, SYNCRIP, ASXL3, GPC6, CPNE8, MARCKS, FBXO9, MEF2C, IL6ST, CCNG1, SUZ12, CBFB, LCOR, ILRUN, IL16, VAV3, PDIK1L, FRMD5, NPAS3, SLC22A3, JARID2, AKAP2, KPNA3, SLC12A6,
HNRNPA0, HNRNPA2B1, FANCB, DCC, RBFOX2, KCNG3, HDAC9, IGF2BP2, DLG5, WNT2B, UBN2, TAB3, PTEN, OPRK1, KLF10, ELK4, RASA1, FBXO45, ATXN7, RSPO3, SPRED3, BAG5, XRCC5, ZBTB8B, SEMA4B,
FUBP3, C9orf72, BCAS4, EFNB2, ZC3H12C, BAIAP2L1, NEK6, NMNAT3

microRNA family: miR-188-5p
